Phenotype: adipose tissue inflammation
Species: Mus musculus
Database: Mouse Genome Informatics, Mammalian Phenotype annotations of single-gene genotypes
Description: local accumulation of fluid, plasma proteins, and leukocytes in adipose tissue
Identifier: MP:0020386
Synonyms: adipose inflammation; fat tissue inflammation
Parent terms: is a increased inflammatory response; is a abnormal adipose tissue physiology
Child terms with annotated genes: panniculitis (1); white adipose tissue inflammation (13); brown adipose tissue inflammation (1)

Genes whose perturbation gives this phenotype (3):
- Col3a1 (collagen, type III, alpha 1): Col3a1<Tsk2>/Col3a1<+> PMID:8849351
- Scara5 (scavenger receptor class A, member 5): Scara5<tm1Ktry>/Scara5<tm1Ktry> PMID:23499552
- Trp53 (transformation related protein 53): Trp53<tm1.2Awbr>/Trp53<tm1.2Awbr> PMID:21411755

Further genes annotated to more specific terms (15):
- Agpat2 (1-acylglycerol-3-phosphate O-acyltransferase 2)
- Ddit3 (DNA-damage inducible transcript 3)
- Fam13a (family with sequence similarity 13, member A)
- Lepr (leptin receptor)
- Mc4r (melanocortin 4 receptor)
- Mta2 (metastasis-associated gene family, member 2)
- Ninj2 (ninjurin 2)
- Nlrp3 (NLR family, pyrin domain containing 3)
- Osmr (oncostatin M receptor)
- Prkag2 (protein kinase, AMP-activated, gamma 2 non-catalytic subunit)
- Prxl2a (peroxiredoxin like 2A)
- Retnlb (resistin like beta)
- Rhbdf2 (rhomboid 5 homolog 2)
- Serpina3c (serine (or cysteine) peptidase inhibitor, clade A, member 3C)
- Sugct (succinyl-CoA glutarate-CoA transferase)
